# HUTU80-small intestine

Organism: Homo sapiens
Source: Enrichr library Achilles fitness
Set type: genes whose shRNA knockdown changes the fitness of a cancer cell line more than in other lines
Resource: http://www.broadinstitute.org/achilles

Fitness increased (94):
ABCB5, ACHE, ACTN4, ADORA1, ALDH1B1, ARID1A, ARL13B, BLOC1S5-TXNDC5, CAP1, CBX7, CIB3, CIRSR, CNTFR, DDAH1, DDB1, DGKQ, DPF2, DPP9, DRD2, EEF1A1, FBXL20, FFAR3, GNA11, GNA14, GPR174,
H4C5, HAUS1, HLA-DRB5, HNF4G, KCNA6, KCNH7, KRT19, KRT24, LARS1, MAN1A2, MIF, MITF, MYL12A, MYL12B, NME1, NUCKS1, NXF1, OIP5, OTUD7A, OTUD7B, PARP10, PCDHB4, PCDHB9, PDHA2, PFAS,
PGF, PGM1, PLK4, PLSCR3, PON1, POP1, POU5F1, POU5F1B, PPP1R10, PRDX6, PSKH2, PSMB3, PSMC4, PSMD13, RAB6B, RHO, RYK, RYR2, SCN11A, SLC25A12, SLC27A6, SLC37A2, SMARCB1, SMARCC1, SMPDL3A,
SOAT2, SON, STX19, TAF2, TAS2R45, TMEM256-PLSCR3, TNS1, TP53, TRIM36, TXNDC5, TXNDC8, ULK2, USP40, ZFYVE9, ZNF107, ZNF460, ZNF658, ZNF658B, ZNF737

Fitness decreased (89):
ABCB11, ABCB7, ACOT12, AFP, AHCYL1, AKIP1, AP3D1, APAF1, ARHGAP15, ARHGEF1, ARNT, ATP1B1, ATP6V0D2, CBR1, CD248, CLEC3B, COX7C, CPN1, CTNNB1, CYC1, DCP1B, DCT, DLST, DNAJC6, EDAR,
EED, ENPP3, ENPP5, F2, FLG2, FOXP2, GALE, GATAD2A, GPR143, GRIN3A, HARS2, HCCS, HOXC8, HSDL2, HSPA8, IFNA8, IL18, ISCU, KCNK4, KDM4C, KRT6A, KRTAP23-1, L3MBTL4, LYZL1, MDM4,
METAP2, MRPL38, MTHFD1, MXRA5, NCAPD2, NDN, NDUFA10, NDUFA9, NDUFV1, PDCD1, PLSCR4, PPT1, PRDM7, PRDX1, PSMA7, PTPN1, RTRAF, SATL1, SENP8, SLC16A7, SLC37A1, SMPD1, SPR, SULT1C4, SUZ12,
TFPI, TNFSF12-TNFSF13, TPO, TXN, TXNDC17, UBE2D3, VHLL, VPS26A, WEE1, YEATS4, ZNF143, ZNF329, ZNF497, ZNF521
